Organism: Homo sapiens
Source: MSigDB 2026.2.Hs, GO biological process

Members (186):
ABL1, ACVR1, ACVRL1, ADAMTS12, AGT, AGTR2, APLNR, ASB2, BBS4, BBS5, BBS7, BCL10, BMP2, BMP4, BMP5, BMP7, BSG, CASR, CCDC39, CCDC40, CCM2, CELSR1, CEP290, CITED1, COBL,
COL4A1, CSF1R, CSNK2B, CTNNB1, CTNND1, CTSH, CTSZ, CXCL10, DEAF1, DLC1, DLL1, DLL4, DNAAF1, DNAAF19, DVL1, DVL2, EDNRA, EGF, EHF, ENG, EPHA2, FGF1, FGF10, FGF2, FGFR2,
FOLR1, FOXD1, FOXH1, FOXN4, FOXP1, FUZ, GATA3, GATA4, GDF2, GDNF, GLI2, GPC3, GREM1, GRHL2, GRHL3, HAND1, HES1, HES5, HOXA11, HOXB7, HOXD11, HS3ST3A1, HS3ST3B1, IFT122, IHH,
IRX1, IRX2, IRX3, ITGAX, KDM2B, KDR, KIF26B, KLHL3, LCN2, LGR4, LHX1, LMO4, LRP2, MAGED1, MDK, MEF2C, MEGF8, MESP1, MET, MICAL2, MIR15B, MIR16-1, MIR21, MKKS, MKS1,
MMRN2, MTHFD1, MTHFD1L, MTHFR, MTSS1, MYC, NDRG4, NKX2-1, NKX2-5, NKX3-1, NOG, NOTCH1, NOTCH2, NOTCH4, NPHP3, NPNT, NRARP, NRP1, OSR1, PAK1, PAX2, PAX8, PERP, PHACTR4, PIK3CD,
PKD1, PKD2, PKHD1, PLXNB2, PODXL, PRICKLE1, PRKD2, PRKX, PROX1, PTCH1, RALA, RASIP1, RBPJ, RHOA, RHOB, RNF207, RYR2, SALL1, SCRIB, SEMA3E, SEMA4C, SETDB2, SFRP2, SHH, SIRT6,
SIX1, SIX2, SIX4, SKI, SLC39A12, SLIT2, SMO, SOX17, SOX18, SOX8, SOX9, SPRY1, SRF, STARD13, STIL, STOX1, TACSTD2, TBX2, TBX20, TCAP, TCF21, TGFB1, TGFB2, TGFBR2, TIE1,
TMEM59L, TNF, TRAF6, TSC2, VANGL2, VASP, VEGFA, WNK4, WNT11, WT1, ZIC3

Set: GOBP_EPITHELIAL_TUBE_MORPHOGENESIS
epithelial tube morphogenesis
Exact source: GO:0060562
